# SRB5

Organism: Saccharomyces cerevisiae
Source: YeastEnrichr library PPI Hubs BioGRID 2018
Set type: interaction partners of the named gene

Genes (74):
ARP8 ATP3 CCR4 CDC48 CDC73 clpB CSE2 DHH1 GAL11 GAL4 GDH2 HAT2 HHF1 HHF2 HHT1 HHT2 HSP104 HTB1 MED1 MED11 MED2 MED4 MED6 MED7 MED8
MMS22 MOT1 MPT5 MTR4 NHP6A NHP6B NUT1 NUT2 PAF1 PGD1 RGR1 RNA14 RNA15 RNQ1 ROX3 RPB11 RPB2 RPB3 RPB4 RPB5 RPB8 RPB9 RPC10 RPO21 RPO26
RPP0 RPS10B SIN4 SOH1 SPT15 SRB2 SRB4 SRB5 SRB6 SRB7 SRB8 SRP1 SSA3 SSB2 SSN2 SSN3 SSN8 SUA7 SWI5 TAF14 TEF1 TFB4 TFG2 TUP1
